Relations of Homo sapiens FAT1 in MSigDB transcription factor motif sets, through Pathway Commons

FAT1 has its expression controlled by FOXO4; LEF1; SPI1; TEAD1.